trans-Golgi network membrane organization
Rattus norvegicus, Gene Ontology annotations

A process which results in the assembly, arrangement of constituent parts, or disassembly of a trans-Golgi network membrane.

Identifier: GO:0098629
Parent terms: is a membrane organization
Aspect: biological process
Evidence codes: ISO sequence orthology; ISS sequence or structural similarity

Genes annotated directly (2):
- Atp2c1 (ATPase secretory pathway Ca2+ transporting 1): involved in, ISS; ISO
- Azin2 (antizyme inhibitor 2): involved in, ISS; ISO
